NKTR
Homo sapiens, Enrichr library BioPlex 2017

Set type: proteins that physically interact with the named protein or belong to its complex
Resource: http://bioplex.hms.harvard.edu/

Genes (15):
ZNF707 CLK2 SNIP1 WSB2 PNN ZNF816 RPS14 NKAPD1 ZRSR2 ZNF311 ZNF263 LLGL2 LUC7L ZC3H18 ZNF786
